Gene set: regulation of epidermal cell differentiation (GO:0045604)
Species: Drosophila melanogaster
Database: FlyEnrichr library GO Biological Process GeneRIF
Set type: genes linked to the term through PubMed papers that mention both

Genes (19):
gro, G9a, GstE14, eya, rho, Jarid2, Zasp52, dpp, mir-998, mir-11, Egfr, ey, EcR, Cul2, tkv, E2f1, Arr2, ato, OSCP1
